Organism: Homo sapiens
Source: DSigDB
Evidence: PubChem bioassay activity

Targets (5):
- EHMT2 (euchromatic histone lysine methyltransferase 2): Potency 22.3872 uM
- TNNI3 (troponin I3, cardiac type)
- TNNT2 (troponin T2, cardiac type)
- TSHR (thyroid stimulating hormone receptor): Potency 0.7943 uM
- TNNC1 (troponin C1, slow skeletal and cardiac type)

Compound: N-methyl-D-aspartic acid
